Organism: Drosophila melanogaster
Source: Gene Ontology annotations
Aspect: molecular function
Evidence codes: ISS sequence or structural similarity

Genes annotated directly (2):
- Cbs (Cystathionine beta-synthase): enables, ISS
- Marc (Mitochondrial amidoxime reducing component): contributes to, ISS

GO term: nitrite reductase (NO-forming) activity
Catalysis of the reaction: nitric oxide + Fe(III)-[cytochrome c] + H2O = Fe(II)-[cytochrome c] + nitrite + 2 H+.
Identifier: GO:0050421
Synonyms: NO-forming nitrite reductase (cytochrome) activity; NO-forming nitrite reductase activity
Parent terms: is a oxidoreductase activity, acting on other nitrogenous compounds as donors, cytochrome as acceptor; is a nitrite reductase activity
